Organism: Mus musculus
Source: Gene Ontology annotations
Aspect: biological process
Evidence codes: IEA electronic annotation; ISO sequence orthology; ISS sequence or structural similarity

Genes annotated directly (3):
- Cacna2d1 (calcium channel, voltage-dependent, alpha2/delta subunit 1): involved in, ISS; ISO
- Cacnb3 (calcium channel, voltage-dependent, beta 3 subunit): involved in, ISS; ISO
- Cav1 (caveolin 1, caveolae protein): involved in, IEA; ISO

Further genes annotated to more specific terms (5):
Casq2, Flna, Rnf207, Sptbn4, Kcne3

GO term: regulation of membrane repolarization during action potential
Any process that modulates the rate, frequency or extent of membrane repolarization during an action potential. Membrane repolarization is the process in which membrane potential changes in the repolarizing direction, towards the resting potential.
Identifier: GO:0098903
Parent terms: is a regulation of membrane repolarization; is a regulation of action potential
Regulates: regulates membrane repolarization during action potential
Child terms with annotated genes: regulation of membrane repolarization during cardiac muscle cell action potential (5)
